nitrobenzene metabolic process
Mus musculus, Gene Ontology annotations

The chemical reactions and pathways involving nitrobenzene (nitrobenzol), a derivative of benzene with an NO2 group attached to the ring. It is a yellow aromatic liquid used in perfumery and manufactured in large quantities in the preparation of aniline.

Identifier: GO:0018916
Synonyms: nitrobenzene metabolism
Parent terms: is a benzene-containing compound metabolic process
Aspect: biological process
Evidence codes: IDA direct assay; IEA electronic annotation; ISO sequence orthology

Genes annotated directly (3):
- Gstm4 (glutathione S-transferase, mu 4): acts upstream of or within, IDA PMID:12069689
- Gstm5 (glutathione S-transferase, mu 5): involved in, IEA; ISO
- Gstm7 (glutathione S-transferase, mu 7): involved in, IEA; ISO
